positive regulation of antimicrobial peptide biosynthetic process
Drosophila melanogaster, Gene Ontology annotations

Any process that activates or increases the frequency, rate, or extent of antimicrobial peptide biosynthesis.

Identifier: GO:0002807
Synonyms: up regulation of antimicrobial peptide biosynthetic process; up-regulation of antimicrobial peptide biosynthetic process; upregulation of antimicrobial peptide biosynthetic process
Parent terms: is a positive regulation of antimicrobial peptide production; is a regulation of antimicrobial peptide biosynthetic process
Regulates: positively regulates antimicrobial peptide biosynthetic process
Child terms with annotated genes: positive regulation of antibacterial peptide biosynthetic process (31); positive regulation of antifungal peptide biosynthetic process (2)
Aspect: biological process
Evidence codes: IDA direct assay; IMP mutant phenotype

Genes annotated directly (6):
- cad (caudal): involved in, IDA PMID:20457811
- Ntf-2 (Nuclear transport factor-2): involved in, IMP PMID:11943764
- spz (spatzle): involved in, IDA PMID:15197269
- Sting (sting): involved in, IMP PMID:29924997
- Tehao (tehao): involved in, IMP PMID:11881810
- vvl (ventral veins lacking): involved in, IDA PMID:20457811

Further genes annotated to more specific terms (30):
Ptip, Parp1, psh, smog, Fadd, imd, PGRP-SA, SPE, sphe, lola, ac, key, Gprk2, kay, wisp, ush, PGRP-LC, Dredd, pnr, Rel, Tab2, velo, IKKbeta, Dro, Spt6,
MED25, CG4325, Diap2, grass, Tak1
